Relations of Homo sapiens PDXDC1 in MSigDB transcription factor motif sets, through Pathway Commons

PDXDC1 has its expression controlled by CREB1; E4F1; NRF1; PAX3; SP1.